# Bradykinesia

Organism: Homo sapiens
Source: Human Phenotype Ontology gene annotations

Bradykinesia literally means slow movement, and is used clinically to denote a slowness in the execution of movement (in contrast to hypokinesia, which is used to refer to slowness in the initiation of movement).

Genes with this phenotype in their diseases (130):
- FBXO7 (F-box protein 7): Parkinsonian-pyramidal syndrome (ORPHA:171695, frequent); parkinsonian-pyramidal syndrome (OMIM:260300, 5/12)
- MT-TT (mitochondrially encoded tRNA threonine): late-onset Parkinson disease (OMIM:168600)
- ACTA1 (actin alpha 1, skeletal muscle): Childhood-onset nemaline myopathy (ORPHA:171439, frequent)
- ATXN2 (ataxin 2): spinocerebellar ataxia type 2 (OMIM:183090); late-onset Parkinson disease (OMIM:168600)
- SNCA (synuclein alpha): Hereditary late-onset Parkinson disease (ORPHA:411602, occasional); Young-onset Parkinson disease (ORPHA:2828, occasional); Parkinsonian-pyramidal syndrome (ORPHA:171695, frequent); 1 more
- TPM3 (tropomyosin 3): Childhood-onset nemaline myopathy (ORPHA:171439, frequent)
- GCH1 (GTP cyclohydrolase 1): dystonia 5 (OMIM:128230, 2/4); Autosomal dominant dopa-responsive dystonia (ORPHA:98808, occasional)
- ATP6AP2 (ATPase H+ transporting accessory protein 2): X-linked parkinsonism-spasticity syndrome (OMIM:300911, 4/5); X-linked parkinsonism-spasticity syndrome (ORPHA:363654, frequent); intellectual developmental disorder, X-linked, syndromic, Hedera type (OMIM:300423, 2/2)
- ADGRV1 (adhesion G protein-coupled receptor V1): Genetic epilepsy with febrile seizure plus (ORPHA:36387, very rare)
- PCDH19 (protocadherin 19): Dravet syndrome (ORPHA:33069, frequent)
- PODXL (podocalyxin like): Young-onset Parkinson disease (ORPHA:2828, occasional); Atypical juvenile parkinsonism (ORPHA:391411, very frequent)
- WARS2 (tryptophanyl tRNA synthetase 2, mitochondrial): Infantile dystonia-parkinsonism (ORPHA:238455, frequent)
- PRDX3 (peroxiredoxin 3): spinocerebellar ataxia, autosomal recessive 32 (OMIM:619862, 1/5)
- ATP5MK (ATP synthase membrane subunit k): mitochondrial complex 5 (ATP synthase) deficiency, nuclear type 6 (OMIM:618683, 1/4)
- GBA1 (glucosylceramidase beta 1): Hereditary late-onset Parkinson disease (ORPHA:411602, occasional); late-onset Parkinson disease (OMIM:168600)
- KLHL41 (kelch like family member 41): Childhood-onset nemaline myopathy (ORPHA:171439, frequent)
- SLC25A4 (solute carrier family 25 member 4): Autosomal dominant progressive external ophthalmoplegia (ORPHA:254892, frequent)
- ATCAY (ATCAY kinesin light chain interacting caytaxin): Cayman type cerebellar ataxia (OMIM:601238, 3/5)
- NEB (nebulin): Childhood-onset nemaline myopathy (ORPHA:171439, frequent)
- PTPA (protein phosphatase 2 phosphatase activator): Parkinson's disease 25 (OMIM:620482, 3/4)
- LRRC7 (leucine rich repeat containing 7): autosomal dominant intellectual developmental disorder 77 (OMIM:621415, 1/1)
- TBP (TATA-box binding protein): spinocerebellar ataxia type 17 (OMIM:607136); late-onset Parkinson disease (OMIM:168600)
- PARK7 (Parkinsonism associated deglycase): autosomal recessive early-onset Parkinson disease 7 (OMIM:606324, 4/4); Young-onset Parkinson disease (ORPHA:2828, occasional)
- PANK2 (pantothenate kinase 2): pantothenate kinase-associated neurodegeneration (OMIM:234200)
- HCN1 (hyperpolarization activated cyclic nucleotide gated potassium channel 1): Genetic epilepsy with febrile seizure plus (ORPHA:36387, very rare)
- PLA2G6 (phospholipase A2 group VI): autosomal recessive Parkinson disease 14 (OMIM:612953, 3/3); PLA2G6-related neurodegeneration, adult-onset (ORPHA:199351, frequent); neurodegeneration with brain iron accumulation 2B (OMIM:610217)
- NIT1 (nitrilase 1): brain small vessel disease 4 (OMIM:621313, 5/6)
- ATXN8OS (ATXN8 opposite strand lncRNA): Spinocerebellar ataxia type 8 (ORPHA:98760, frequent); late-onset Parkinson disease (OMIM:168600)
- COQ2 (coenzyme Q2, polyprenyltransferase): multiple system atrophy (OMIM:146500); Multiple system atrophy, parkinsonian type (ORPHA:98933, frequent); Multiple system atrophy, cerebellar type (ORPHA:227510, occasional)
- TH (tyrosine hydroxylase): Autosomal recessive dopa-responsive dystonia (ORPHA:101150, frequent)
- NAA60 (N-alpha-acetyltransferase 60, NatF catalytic subunit): Bilateral striopallidodentate calcinosis (ORPHA:1980, frequent); basal ganglia calcification, idiopathic, 1 (OMIM:213600)
- DNAJC12 (DnaJ heat shock protein family (Hsp40) member C12): hyperphenylalaninemia due to DNAJC12 deficiency (OMIM:617384)
- MYORG (myogenesis regulating glycosidase): Bilateral striopallidodentate calcinosis (ORPHA:1980, frequent); basal ganglia calcification, idiopathic, 1 (OMIM:213600); basal ganglia calcification, idiopathic, 7, autosomal recessive (OMIM:618317, 1/1)
- FTL (ferritin light chain): neuroferritinopathy (OMIM:606159, 13/38); Neuroferritinopathy (ORPHA:157846, frequent)
- TPM2 (tropomyosin 2): Childhood-onset nemaline myopathy (ORPHA:171439, frequent)
- SCN9A (sodium voltage-gated channel alpha subunit 9): Genetic epilepsy with febrile seizure plus (ORPHA:36387, very rare); Dravet syndrome (ORPHA:33069, frequent)
- GABRD (gamma-aminobutyric acid type A receptor subunit delta): Genetic epilepsy with febrile seizure plus (ORPHA:36387, very rare)
- SLC30A10 (solute carrier family 30 member 10): Cirrhosis-dystonia-polycythemia-hypermanganesemia syndrome (ORPHA:309854, frequent); cirrhosis - dystonia - polycythemia - hypermanganesemia syndrome (OMIM:613280)
- IMPDH2 (inosine monophosphate dehydrogenase 2): Autosomal dominant dopa-responsive dystonia (ORPHA:98808, occasional)
- SLC39A14 (solute carrier family 39 member 14): hypermanganesemia with dystonia 2 (OMIM:617013, 2/9); Dystonia-parkinsonism-hypermanganesemia syndrome (ORPHA:521406, frequent)
- CMPK2 (cytidine/uridine monophosphate kinase 2): Bilateral striopallidodentate calcinosis (ORPHA:1980, frequent)
- SNCAIP (synuclein alpha interacting protein): late-onset Parkinson disease (OMIM:168600)
- AHDC1 (AT-hook DNA binding motif containing 1): AHDC1-related intellectual disability - obstructive sleep apnea - mild dysmorphism syndrome (OMIM:615829, 1/1)
- TTC19 (tetratricopeptide repeat domain 19): mitochondrial complex III deficiency nuclear type 2 (OMIM:615157, 1/4)
- JAM2 (junctional adhesion molecule 2): Bilateral striopallidodentate calcinosis (ORPHA:1980, frequent); basal ganglia calcification, idiopathic, 1 (OMIM:213600); basal ganglia calcification, idiopathic, 8, autosomal recessive (OMIM:618824, 5/7)
- FMR1 (fragile X messenger ribonucleoprotein 1): Fragile X-associated tremor/ataxia syndrome (ORPHA:93256, occasional); fragile X-associated tremor/ataxia syndrome (OMIM:300623)
- COASY (Coenzyme A synthase): neurodegeneration with brain iron accumulation 6 (OMIM:615643)
- ATP1A3 (ATPase Na+/K+ transporting subunit alpha 3): dystonia 12 (OMIM:128235); cerebellar ataxia-areflexia-pes cavus-optic atrophy-sensorineural hearing loss syndrome (OMIM:601338, 1/1); Rapid-onset dystonia-parkinsonism (ORPHA:71517, frequent)
- SLC20A2 (solute carrier family 20 member 2): Bilateral striopallidodentate calcinosis (ORPHA:1980, frequent); basal ganglia calcification, idiopathic, 1 (OMIM:213600)
- MAPT (microtubule associated protein tau): supranuclear palsy, progressive, 1 (OMIM:601104, 1/1); Progressive supranuclear palsy-pure akinesia with gait freezing syndrome (ORPHA:240094); Progressive supranuclear palsy-predominant parkinsonism syndrome (ORPHA:240085, frequent); 3 more
- CLTC (clathrin heavy chain): intellectual developmental disorder, autosomal dominant 56 (OMIM:617854, 1/12)
- SLC9A6 (solute carrier family 9 member A6): X-linked female-restricted neurodegenerative disorder with Parkinsonism and cognitive impairment (OMIM:301142, 2/3)
- PRNP (prion protein (Kanno blood group)): Inherited Creutzfeldt-Jakob disease (ORPHA:282166, frequent); Huntington disease-like 1 (ORPHA:157941, occasional); Gerstmann-Straussler-Scheinker syndrome (OMIM:137440)
- DCTN1 (dynactin subunit 1): Perry syndrome (OMIM:168605)
- CPA6 (carboxypeptidase A6): Genetic epilepsy with febrile seizure plus (ORPHA:36387, very rare)
- KBTBD13 (kelch repeat and BTB domain containing 13): Childhood-onset nemaline myopathy (ORPHA:171439, frequent)
- SLC32A1 (solute carrier family 32 member 1): Genetic epilepsy with febrile seizure plus (ORPHA:36387, very rare)
- ATXN8 (ataxin 8): Spinocerebellar ataxia type 8 (ORPHA:98760, frequent)
- POLG (DNA polymerase gamma, catalytic subunit): Autosomal dominant progressive external ophthalmoplegia (ORPHA:254892, frequent); progressive external ophthalmoplegia with mitochondrial DNA deletions, autosomal recessive 1 (OMIM:258450); Autosomal recessive progressive external ophthalmoplegia (ORPHA:254886, occasional); 1 more
- PRKRA (protein activator of interferon induced protein kinase EIF2AK2): Dystonia 16 (ORPHA:210571, frequent); dystonia 16 (OMIM:612067)
- HTRA2 (HtrA serine peptidase 2): Young-onset Parkinson disease (ORPHA:2828, occasional); Parkinson's Disease 13 (OMIM:610297)
- TSPOAP1 (TSPO associated protein 1): Autosomal recessive dopa-responsive dystonia (ORPHA:101150, frequent)
- FARS2 (phenylalanyl-tRNA synthetase 2, mitochondrial): Autosomal recessive spastic paraplegia type 77 (ORPHA:466722, occasional)
- EIF2AK1 (eukaryotic translation initiation factor 2 alpha kinase 1): leukoencephalopathy, motor delay, spasticity, and dysarthria syndrome (OMIM:618878, 1/1)
- TACO1 (translational activator of cytochrome c oxidase I): mitochondrial complex IV deficiency, nuclear type 8 (OMIM:619052, 1/5)
- PRKN (parkin RBR E3 ubiquitin protein ligase): autosomal recessive juvenile Parkinson disease 2 (OMIM:600116, 10/10); Young-onset Parkinson disease (ORPHA:2828, occasional)
- PTS (6-pyruvoyltetrahydropterin synthase): 6-pyruvoyl-tetrahydropterin synthase deficiency (ORPHA:13, occasional); BH4-deficient hyperphenylalaninemia A (OMIM:261640)
- GIGYF2 (GRB10 interacting GYF protein 2): Parkinson disease 11, autosomal dominant, susceptibility to (OMIM:607688); Hereditary late-onset Parkinson disease (ORPHA:411602, occasional)
- EIF4G1 (eukaryotic translation initiation factor 4 gamma 1): Hereditary late-onset Parkinson disease (ORPHA:411602, occasional); Parkinson disease 18, autosomal dominant, susceptibility to (OMIM:614251)
- ADH1C (alcohol dehydrogenase 1C (class I), gamma polypeptide): late-onset Parkinson disease (OMIM:168600)
- ATP13A2 (ATPase cation transporting 13A2): CLN12 disease (ORPHA:314632, frequent); Kufor-Rakeb syndrome (OMIM:606693, 4/4); Kufor-Rakeb syndrome (ORPHA:306674, occasional); 1 more
- VPS13A (vacuolar protein sorting 13 homolog A): Choreoacanthocytosis (ORPHA:2388, occasional)
- VPS13C (vacuolar protein sorting 13 homolog C): Young-onset Parkinson disease (ORPHA:2828, occasional)
- PIDD1 (p53-induced death domain protein 1): intellectual developmental disorder, autosomal recessive 75, with neuropsychiatric features and variant lissencephaly (OMIM:619827, 2/12)
- KCNN2 (potassium calcium-activated channel subfamily N member 2): neurodevelopmental disorder with or without variable movement or behavioral abnormalities (OMIM:619725, 1/10)
- KCNC3 (potassium voltage-gated channel subfamily C member 3): Spinocerebellar ataxia type 13 (ORPHA:98768, very rare)
- LRRK2 (leucine rich repeat kinase 2): Hereditary late-onset Parkinson disease (ORPHA:411602, occasional); Young-onset Parkinson disease (ORPHA:2828, occasional); autosomal dominant Parkinson disease 8 (OMIM:607060)
- EPG5 (ectopic P-granules 5 autophagy tethering factor): neurodevelopmental disorder with parkinsonism or other movement abnormalities (OMIM:621506, 7/7)
- FGF13 (fibroblast growth factor 13): Genetic epilepsy with febrile seizure plus (ORPHA:36387, very rare); X-Linked Intellectual Developmental Disorder 110 (OMIM:301095, 1/3)
- SLC2A3 (solute carrier family 2 member 3): Huntington disease (ORPHA:399, frequent)
- EIF2AK2 (eukaryotic translation initiation factor 2 alpha kinase 2): leukoencephalopathy, developmental delay, and episodic neurologic regression syndrome (OMIM:618877, 3/9)
- PPP2R2B (protein phosphatase 2 regulatory subunit Bbeta): Spinocerebellar ataxia type 12 (ORPHA:98762, occasional)
- RAB3A (RAB3A, member RAS oncogene family): Spinocerebellar ataxia 52 (OMIM:621535, 4/6)
- TWNK (twinkle mtDNA helicase): Autosomal dominant progressive external ophthalmoplegia (ORPHA:254892, frequent)
- SPR (sepiapterin reductase): Dopa-responsive dystonia due to sepiapterin reductase deficiency (ORPHA:70594, frequent)
- PDGFRB (platelet derived growth factor receptor beta): Bilateral striopallidodentate calcinosis (ORPHA:1980, frequent); basal ganglia calcification, idiopathic, 1 (OMIM:213600)
- PTRHD1 (peptidyl-tRNA hydrolase domain containing 1): neurodevelopmental disorder with early-onset parkinsonism and behavioral abnormalities (OMIM:620747, 3/3)
- DHDDS (dehydrodolichyl diphosphate synthase subunit): developmental delay and seizures with or without movement abnormalities (OMIM:617836)
- POLG2 (DNA polymerase gamma 2, accessory subunit): Autosomal dominant progressive external ophthalmoplegia (ORPHA:254892, frequent)
- UCHL1 (ubiquitin C-terminal hydrolase L1): Parkinson disease 5, autosomal dominant, susceptibility to (OMIM:613643); Young-onset Parkinson disease (ORPHA:2828, occasional)
- ATXN1 (ataxin 1): Spinocerebellar ataxia type 1 (ORPHA:98755, frequent)
- RRM2B (ribonucleotide reductase regulatory TP53 inducible subunit M2B): Autosomal dominant progressive external ophthalmoplegia (ORPHA:254892, frequent)
- WDR45 (WD repeat domain 45): Beta-propeller protein-associated neurodegeneration (ORPHA:329284, frequent); neurodegeneration with brain iron accumulation 5 (OMIM:300894)
- SCN2A (sodium voltage-gated channel alpha subunit 2): Genetic epilepsy with febrile seizure plus (ORPHA:36387, very rare); Dravet syndrome (ORPHA:33069, frequent)
- TK2 (thymidine kinase 2): Autosomal recessive progressive external ophthalmoplegia (ORPHA:254886, occasional)
- PDGFB (platelet derived growth factor subunit B): Bilateral striopallidodentate calcinosis (ORPHA:1980, frequent); basal ganglia calcification, idiopathic, 1 (OMIM:213600)
- RAB39B (RAB39B, member RAS oncogene family): early-onset parkinsonism-intellectual disability syndrome (OMIM:311510, 7/7)
- MYPN (myopalladin): Childhood-onset nemaline myopathy (ORPHA:171439, frequent)
- ATXN3 (ataxin 3): Machado-Joseph disease (OMIM:109150); late-onset Parkinson disease (OMIM:168600)
- GABRG2 (gamma-aminobutyric acid type A receptor subunit gamma2): Genetic epilepsy with febrile seizure plus (ORPHA:36387, very rare); Dravet syndrome (ORPHA:33069, frequent)
- PET117 (PET117 cytochrome c oxidase chaperone): mitochondrial complex IV deficiency, nuclear type 19 (OMIM:619063, 2/2)
- ATL1 (atlastin GTPase 1): Autosomal dominant spastic paraplegia type 3 (ORPHA:100984, very rare)
- PRKAR1B (protein kinase cAMP-dependent type I regulatory subunit beta): PRKAR1B-related neurodegenerative dementia with intermediate filaments (ORPHA:412066, frequent)
- PRRT2 (proline rich transmembrane protein 2): Genetic epilepsy with febrile seizure plus (ORPHA:36387, very rare)
- STX1B (syntaxin 1B): Genetic epilepsy with febrile seizure plus (ORPHA:36387, very rare)
- TAF1 (TATA-box binding protein associated factor 1): X-linked dystonia-parkinsonism (ORPHA:53351, frequent)
- SCN1B (sodium voltage-gated channel beta subunit 1): Genetic epilepsy with febrile seizure plus (ORPHA:36387, very rare); Dravet syndrome (ORPHA:33069, frequent)
- GABRA1 (gamma-aminobutyric acid type A receptor subunit alpha1): Dravet syndrome (ORPHA:33069, frequent)
- DNAJC6 (DnaJ heat shock protein family (Hsp40) member C6): juvenile onset Parkinson disease 19A (OMIM:615528, 2/2); Young-onset Parkinson disease (ORPHA:2828, occasional); Atypical juvenile parkinsonism (ORPHA:391411, very frequent)
- SLC6A3 (solute carrier family 6 member 3): Infantile dystonia-parkinsonism (ORPHA:238455, frequent); classic dopamine transporter deficiency syndrome (OMIM:613135, 10/11)
- XPR1 (xenotropic and polytropic retrovirus receptor 1): Bilateral striopallidodentate calcinosis (ORPHA:1980, frequent); basal ganglia calcification, idiopathic, 1 (OMIM:213600)
- VPS35 (VPS35 retromer complex component): Parkinson disease 17 (OMIM:614203); Hereditary late-onset Parkinson disease (ORPHA:411602, occasional)
- DNAJC13 (DnaJ heat shock protein family (Hsp40) member C13): Hereditary late-onset Parkinson disease (ORPHA:411602, occasional)
- RRM1 (ribonucleotide reductase catalytic subunit M1): Autosomal recessive progressive external ophthalmoplegia (ORPHA:254886, occasional)
- EARS2 (glutamyl-tRNA synthetase 2, mitochondrial): leukoencephalopathy-thalamus and brainstem anomalies-high lactate syndrome (OMIM:614924)
- NR4A2 (nuclear receptor subfamily 4 group A member 2): Autosomal dominant dopa-responsive dystonia (ORPHA:98808, occasional); intellectual developmental disorder with language impairment and early-onset DOPA-responsive dystonia-parkinsonism (OMIM:619911, 1/2); late-onset Parkinson disease (OMIM:168600)
- MECP2 (methyl-CpG binding protein 2): Rett syndrome (ORPHA:778, frequent); X-linked intellectual disability-psychosis-macroorchidism syndrome (OMIM:300055, 4/4)
- ATXN10 (ataxin 10): spinocerebellar ataxia type 10 (OMIM:603516, 1/2)
- PINK1 (PTEN induced kinase 1): Young-onset Parkinson disease (ORPHA:2828, occasional); autosomal recessive early-onset Parkinson disease 6 (OMIM:605909)
- RRP12 (ribosomal RNA processing 12 homolog): Bilateral striopallidodentate calcinosis (ORPHA:1980, frequent); Idiopathic Basal Ganglia Calcification 11 (OMIM:621452, 1/2)
- PDE8B (phosphodiesterase 8B): autosomal dominant striatal neurodegeneration type 1 (OMIM:609161, 1/1); Autosomal dominant striatal neurodegeneration (ORPHA:228169, very frequent)
- JPH3 (junctophilin 3): Huntington disease-like 2 (OMIM:606438)
- HTT (huntingtin): Huntington disease (ORPHA:399, frequent); Huntington disease (OMIM:143100); Juvenile Huntington disease (ORPHA:248111, frequent); 1 more
- SYNJ1 (synaptojanin 1): early-onset Parkinson disease 20 (OMIM:615530, 2/2); Young-onset Parkinson disease (ORPHA:2828, occasional); Atypical juvenile parkinsonism (ORPHA:391411, very frequent)
- SCN1A (sodium voltage-gated channel alpha subunit 1): Genetic epilepsy with febrile seizure plus (ORPHA:36387, very rare); Dravet syndrome (ORPHA:33069, frequent)
- CSF1R (colony stimulating factor 1 receptor): leukoencephalopathy, diffuse hereditary, with spheroids 1 (OMIM:221820)
- UQCRC1 (ubiquinol-cytochrome c reductase core protein 1): parkinsonism with polyneuropathy (OMIM:619279, 8/8)
- RAB32 (RAB32, member RAS oncogene family): Parkinson disease 26, autosomal dominant, susceptibility to (OMIM:620923, 8/8)
- CHCHD2 (coiled-coil-helix-coiled-coil-helix domain containing 2): Parkinson disease 22, autosomal dominant (OMIM:616710, 10/12)
- TOP3A (DNA topoisomerase III alpha): Autosomal recessive progressive external ophthalmoplegia (ORPHA:254886, occasional)

Genes in whose patients this phenotype was looked for and not seen (2):
- TENM4 (teneurin transmembrane protein 4): tremor, hereditary essential, 5 (OMIM:616736, 0/15)
- UBAP1 (ubiquitin associated protein 1): spastic paraplegia 80, autosomal dominant (OMIM:618418, 0/30)

Identifier: HP:0002067
Synonyms: Slow movements; Slowness of movements
Parent terms: is a Abnormality of extrapyramidal motor function
